# acute necrotizing pancreatitis

Organism: Danio rerio
Source: Alliance of Genome Resources disease annotations
Evidence codes: IEA electronic annotation

An acute pancreatitis that is characterized by one or more areas of necrosis in the pancreas with varying degree of involvement of the surrounding tissues or organ systems.

Associated genes (40):
- tlr4ba (toll-like receptor 4b, duplicate a): marker via orthology, IEA based on Tlr4 (Rno)
- ccl38.1 (chemokine (C-C motif) ligand 38, duplicate 1): marker via orthology, IEA based on Ccl2 (Rno) | implicated via orthology, IEA based on Ccl2 (Rno)
- adcyap1a (adenylate cyclase activating polypeptide 1a): implicated via orthology, IEA based on Adcyap1 (Rno)
- ly97.3 (lymphocyte antigen 97, tandem duplicate 3): marker via orthology, IEA based on Cd59b (Rno)
- il1b (interleukin 1, beta): marker via orthology, IEA based on Il1b (Rno)
- il17a/f2 (interleukin 17a/f2): marker via orthology, IEA based on Il17a (Rno)
- becn1 (beclin 1, autophagy related): marker via orthology, IEA based on Becn1 (Rno)
- adcyap1b (adenylate cyclase activating polypeptide 1b): implicated via orthology, IEA based on Adcyap1 (Rno)
- birc5a (baculoviral IAP repeat containing 5a): marker via orthology, IEA based on Birc5 (Rno)
- casp3b (caspase 3, apoptosis-related cysteine peptidase b): marker via orthology, IEA based on Casp3 (Rno)
- ly97.2 (lymphocyte antigen 97, tandem duplicate 2): marker via orthology, IEA based on Cd59b (Rno)
- ccl38.6 (chemokine (C-C motif) ligand 38, duplicate 6): marker via orthology, IEA based on Ccl2 (Rno) | implicated via orthology, IEA based on Ccl2 (Rno)
- il1fma (interleukin-1 family member A): implicated via orthology, IEA based on IL1RN (Hsa)
- il17a/f3 (interleukin 17a/f3): marker via orthology, IEA based on Il17a (Rno)
- nos2b (nitric oxide synthase 2b, inducible): marker via orthology, IEA based on Nos2 (Rno)
- il17a/f1 (interleukin 17a/f1): marker via orthology, IEA based on Il17a (Rno)
- tlr9 (toll-like receptor 9): marker via orthology, IEA based on Tlr9 (Rno)
- serpinf2b (serpin peptidase inhibitor, clade F (alpha-2 antiplasmin, pigment epithelium derived factor), member 2b): implicated via orthology, IEA based on Serpinf2 (Rno)
- sele (selectin E): implicated via orthology, IEA based on Selp (Rno)
- selp (selectin P): implicated via orthology, IEA based on Selp (Rno)
- il6 (interleukin 6 (interferon, beta 2)): implicated via orthology, IEA based on Il6 (Rno)
- btg2 (BTG anti-proliferation factor 2): marker via orthology, IEA based on Btg2 (Rno)
- nos1 (nitric oxide synthase 1 (neuronal)): implicated via orthology, IEA based on Nos1 (Rno)
- casp3a (caspase 3, apoptosis-related cysteine peptidase a): marker via orthology, IEA based on Casp3 (Rno)
- rela (RELA proto-oncogene, NF-kB subunit a): marker via orthology, IEA based on Rela (Rno)
- ctsbb (cathepsin Bb): marker via orthology, IEA based on Ctsb (Rno)
- tacr1a (tachykinin receptor 1a): marker via orthology, IEA based on Tacr1 (Rno)
- mif (macrophage migration inhibitory factor): implicated via orthology, IEA based on Mif (Rno)
- calca (calcitonin related polypeptide alpha): implicated via orthology, IEA based on Calca (Rno)
- mmp2 (matrix metallopeptidase 2): marker via orthology, IEA based on Mmp2 (Rno)
- pdx1 (pancreatic and duodenal homeobox 1): marker via orthology, IEA based on Pdx1 (Rno)
- ctsba (cathepsin Ba): marker via orthology, IEA based on Ctsb (Rno)
- cd59a (CD59 molecule (CD59 blood group) a): marker via orthology, IEA based on Cd59b (Rno)
- icam3 (intercellular adhesion molecule 3): marker via orthology, IEA based on Icam1 (Rno)
- si:ch73-208g10.1 (si:ch73-208g10.1): marker via orthology, IEA based on Icam1 (Rno)
- tacr1b (tachykinin receptor 1b): marker via orthology, IEA based on Tacr1 (Rno)
- nos2a (nitric oxide synthase 2a, inducible): marker via orthology, IEA based on Nos2 (Rno)
- serpine1 (serpin peptidase inhibitor, clade E (nexin, plasminogen activator inhibitor type 1), member 1): marker via orthology, IEA based on SERPINE1 (Hsa); IEA based on Serpine1 (Rno)
- nfkbiab (nuclear factor of kappa light polypeptide gene enhancer in B-cells inhibitor, alpha b): marker via orthology, IEA based on Nfkbia (Rno)
- ccl35.2 (chemokine (C-C motif) ligand 35, duplicate 2): marker via orthology, IEA based on Ccl2 (Rno) | implicated via orthology, IEA based on Ccl2 (Rno)

Identifier: DOID:0080998
Synonyms: necrotizing pancreatitis
Parent terms: is a acute pancreatitis
